# hsa-miR-154

Organism: Homo sapiens
Source: Enrichr library TargetScan microRNA 2017
Set type: predicted targets of a microRNA
Resource: http://www.targetscan.org/

Genes (1841):
BNIP3L, GTF2H3, MFF, CD47, HPGDS, ZNF8, NEURL1B, PARD3B, HJURP, GZF1, LRP1B, ARK2C, RGPD5, TNS4, IMPG2, ZNF627, DYRK1A, XAF1, ICA1L, KDM7A, IRS1, MBNL1, HNF4A, ZSCAN30, SLC6A14,
THSD7A, PDGFC, LIX1, DDX3Y, HINT3, GLIPR1, TSPAN11, MEF2C, PSEN1, CLPB, B4GALNT1, RAP2C, ESAM, WAC, APBB2, PCSK5, FRS2, CRYL1, CYP3A43, SSR3, SOWAHA, ZDHHC20, PARD6B, PPP2R2A, ZNF829,
ZFP42, SNX24, UNC5B, DLG2, HECTD2, DAPP1, MRPL53, NMNAT2, SEMA5A, DMTF1, GATAD2A, SOCS5, GSE1, MRAS, NIN, LEMD3, CDC14B, CPSF2, NAMPT, SLC25A28, TMPRSS11BNL, SH3KBP1, FAM110B, RBFOX2, KIAA0930,
SLC11A2, USP47, KRT74, VPS53, C8orf33, HERC4, RPP30, ZNF626, LMNB1, ZNF182, TCF12, PCDHGB5, PLEKHA5, FAM199X, TTLL7, GOLT1B, ADAM22, CPLANE1, STC1, SLC41A2, ADAMTS16, IL17RD, FRMD4B, GRK3, PPM1N,
ITGA2, METTL9, PPP1R15B, TAF5L, TMEM233, COQ9, C17orf100, INTS2, PGR, EPB41L5, MYO6, PIP4K2A, CARF, PPP2CA, SLCO3A1, INSYN2A, DCUN1D5, ABHD13, SPATA6L, DIRAS2, SEPHS1, RASAL1, TMEM50B, COL3A1, PNLIPRP3,
ETNK1, PLAGL2, ZXDA, BBX, ARHGAP19, SLC17A4, PKNOX1, KCTD12, DLGAP2, GNA13, FAM76B, AFG2A, DDTL, NR3C1, EIF2AK3, RDX, C8orf44-SGK3, TRAM1, RHBDF1, TMEM67, ARMC7, GBP3, BTBD7, RAG2, HEMK2,
NKX3-1, ANKRD13A, CREB3L2, ASXL2, YME1L1, KLHL12, CLN8, PEX2, FGB, VCF1, WBP2NL, GDAP1, ITGB1BP1, EIF4EBP2, ADCY5, NHLH2, RFLNB, RAB11FIP1, BCAS1, PPM1D, STAG3, CCR2, CCDC121, ARHGAP33, NCAM2,
ACTR10, TUBB2B, ALPK2, NR4A3, PPP1R12B, ZNF596, GOLGA8B, ZNF280B, CXCL8, IREB2, ZBP1, TMEM81, RCAN1, SMC5, ZNF483, SAR1A, CPSF7, SETBP1, FAM20B, ZNF532, DYNAP, PNMA2, POLI, FNIP1, ENOSF1,
FZD1, MAL2, CLIC4, KRAS, SPCS3, JAM3, IL6ST, MIB1, SLTM, WDR43, RBM12, ATG7, DIXDC1, GBP5, PTPRB, CNOT4, DKK2, IL20, RTL4, PRXL2B, RNF14, LANCL1, KPNA1, TMEM65, PAPPA,
OXTR, RPS6KA5, GPC6, GARIN6, TMEM79, ARSD, ZNF782, CAMK2G, SMAD9, TM4SF20, CBX5, CCSER1, PCGF5, MPIG6B, SLC7A14, CEP164, RCC2, RIC3, RGS6, PDCL, COL4A3, ARSG, GABRG1, SESTD1, PEAK1,
DSG3, LRRC58, SHISA3, MSANTD4, NT5E, GIPC2, CDC40, SLC38A1, PRMT2, SH3GLB1, BIVM, CRCP, C1orf116, SMCHD1, LAMTOR3, FGF2, IL36B, FLAD1, SAR1B, ZNF41, NDUFS1, TYW3, CTSV, PCDH7, DESI1,
HMGXB3, CEP85L, ANGPTL2, HOXA9, MAN1A1, PTPN13, GADL1, SOS2, FCRL5, CD151, DPPA4, TMEM169, DEFB106B, GABRR1, NEK9, SYK, MALT1, KAZN, LINC02694, MKLN1, SGK3, ZBTB8B, RAPGEF6, RAB3GAP1, RNF135,
FAM234B, GRM6, COMMD3-BMI1, SEMA4F, KCNT1, PARP9, VPS29, SRSF10, BRD2, TMCC1, PREPL, SMURF1, MRPL22, PDE11A, QKI, RAB27A, NSD2, SREK1IP1, TFCP2, CDC27, CYTIP, CYYR1, BCCIP, MCFD2, ABCA8,
SLC24A3, ELF3, SLC25A53, KCTD9, PPP1R9B, NEK4, GMNC, STXBP5L, DDX52, OTUD4, UBE2H, IGF1, ADAMTS19, ENAH, SARM1, CUEDC2, SATB1, LCOR, MAP7D2, ZXDC, BRAP, INMT, MRRF, SRSF7, STXBP4,
TMC8, EDDM3A, CHM, CD177, ZNF248, ZNF780B, NEXMIF, DIDO1, RNF11, GALNT6, PJA2, AK5, SSR1, C5orf24, CDKN2B, KPNB1, PAQR6, MTMR2, ZDHHC15, ISY1, CIT, SALL2, RALGPS1, ADGRF4, RBM7,
ALG10B, TMEM64, CAV1, MCC, L1TD1, HDAC4, TMEM167A, CCSER2, IKBIP, PGAP1, RFXAP, IGF2BP3, NETO2, CAPRIN1, MAP3K2, CCND2, RFC5, ST6GALNAC5, SH3TC2, NDUFAF6, PHF20L1, ASAP2, ZNF345, TMBIM1, SEC63,
CD79A, KIF5B, GLRA4, BTN3A1, BMPR2, MKRN2, MAB21L3, SCAI, FBXW8, IQCE, MECOM, FAM135B, SS18, CASP10, HTR2B, COA5, ESRP1, WNT5A, FAM107B, ZNF90, MYO9B, RHOA, DUSP28, COPS2, FGD4,
AQP7, SYAP1, RAB33B, TYR, IDS, BET1L, SRSF3, ZNF649, MAP2K1, RIBC1, VEZT, PRKD3, TRAPPC13, PRR27, CRAMP1, KANSL2, GDPD1, CLCNKB, SRD5A3, MAP4, ADAR, TPRG1, ZNF621, RAB41, NAV1,
TMEM237, RYBP, PEG3, GATC, SLAIN2, HMCN1, FBN2, SH3BGRL3, RHPN2, DAZ2, KRABD5, ZNF320, LPAR4, SAXO2, MPRIP, CYP1B1, DNAJC16, DOK6, RAB23, ZNF229, MED9, SPEF2, PCDHGA10, CAPZA1, DESI2,
GCOM1, RHOQ, EDNRB, FAM107A, BORCS8, STEAP2, BPNT2, TMX1, SPG7, NANP, MAP7D3, TC2N, SPATA6, OTUD7B, RAB6B, SEC24D, EVA1A, VAMP3, GCA, TNFSF10, AKAP8, RABL3, RIMKLA, PHLDA1, KCNIP2,
DAZ4, ZNF230, RAG1, KIAA1671, TEAD1, ATXN1L, TMEM87B, LRRC38, UGT2A2, PLAGL1, GNAO1, ARHGAP26, EMC1, DTWD2, ACOX3, LPP, MYSM1, SBNO1, TPM4, KAT14, SIKE1, POLE3, ARSJ, KCNK2, WDR20,
ZBTB1, FBXL16, CFAP141, MCTS1, SYT13, SP4, GUCA1B, KCNA1, VPS13A, NXT2, TRAF6, MAP2, WWC3, SVOP, PPP2R1B, PCNP, SLC33A1, MLANA, RBIS, UTS2B, UGT2A1, QTMAN, VXN, ADAM18, MED17,
STIM2, AP1AR, TRIQK, PARVA, ANP32A, ECE1, RNF19A, ZNF35, ETV5, FKRP, TRIM25, CTPS2, PRKCA, TBC1D24, CPEB2, MEGF10, LOX, RIGI, SLC7A6, SLITRK4, STX17, ATP1B4, HEPACAM, RUFY1, ALG13,
RAD9B, LRCH1, WDR64, LSAMP, ZMIZ1, C1orf21, MS4A1, ASH1L, FGFBP3, VAPA, C2orf72, SERTAD2, ARHGEF7, TIAM1, PBRM1, SNX13, DCAKD, IFIT5, ASB8, DNAJC25, PXMP4, TRIB1, UGT2A3, GPM6B, SLC38A2,
DGKB, KAT7, PEX10, SH2D4A, MPC2, ZNF33A, AP5M1, AP3M1, FRAS1, CALB1, C21orf91, ARHGAP20, UBE2J2, TIA1, NFASC, SLC39A14, C18orf63, FZD3, RERGL, FAM185A, KYAT1, SRSF2, OSTM1, PNRC2, ATP6V0C,
BCL9L, CTBP2, ERI1, CLEC2B, TNRC6B, PAK2, RAB2A, ZEB2, BCR, KIAA1191, FGF14, MGAT4A, ASXL1, TNFAIP3, TESK2, LRRFIP1, PNPLA3, APOL6, PGPEP1, HIF3A, BCAP29, SRSF8, HAPLN2, DPPA2, NEK7,
PDPR, NECAB1, MAGT1, FGD6, ANTXR1, ARRDC4, CSRNP3, GGA3, ACSL6, RAPH1, ZNF445, ANGPTL3, APOBEC3F, ZCCHC7, PCDHGB1, SETX, PDK3, PATE3, RPAIN, RANBP6, DBT, SUDS3, POMGNT1, XRRA1, PAPOLA,
TERF1, CSNK1G3, MR1, RBM33, KLHL28, HSD17B13, AFDN, HSPH1, TMEM196, UTP14C, GOLPH3L, SCN7A, EXOC5, NRBF2, KLK3, PATE1, KATNBL1, ATG2B, CCDC149, ZNF599, RMDN3, KBTBD3, SLC25A4, SSUH2, COL24A1,
PCDHGB3, ERMN, SP3, CLDN11, RBM24, ORC4, MYL12A, BOLL, NSMCE3, SRPK1, ACER3, OCLN, ACAP2, JAGN1, ARHGEF5, OBSL1, RTN3, DCAF6, GNL3L, MAST4, CHRM2, ZNF577, NKD1, TEP1, GOLM2,
ARF3, MTURN, ALDOB, CCDC198, GJA5, ADH5, SGCD, ZC3H6, GATM, PPM1M, TRPC5, NEBL, HS6ST2, DNALI1, NRXN3, CHRNA5, HSD17B6, SP8, ADGRF2P, ATP7A, CNP, CFLAR, MAPRE2, FAM221B, CACNB4,
LIFR, LRRC55, TMEM135, PPARA, HEG1, PLCB1, ALDH1B1, EPPIN-WFDC6, PECR, DIO2, CHIC1, PLPBP, GUCY2C, EFR3B, GALNT7, ZNF24, CCR9, XPO7, EVI5, PCDHGA11, MIER3, ZDHHC23, TRIM2, SEPTIN6, RASSF10,
RICTOR, PROSER3, MBD4, NANOG, KCNK6, ZC3H13, C5orf47, PURA, MTRNR2L1, C1QTNF9, APLF, ZNF382, SLC25A25, RUFY3, GPKOW, KIF3C, ARHGEF2, ZNF117, VPS13D, TMEM26, CATSPER2, MRPL13, OVOL1, ETF1, SLC16A1,
RASSF3, RSF1, SLC16A9, CEACAM7, SOCS6, DCLRE1B, OPRL1, AURKA, ZNF823, CCDC127, SHISA2, FBRS, PCDHB16, HGF, TFAP2B, TXNRD3, HSF2BP, VSIG1, CBX3, RGPD8, ZNF678, PDE4DIP, PPFIBP1, LIN9, PGBDF,
FANCF, SALL1, VPS4B, USP31, CALCOCO1, DCN, MAN2B2, SEMA3G, TBPL2, MTMR6, RGS7BP, ZNF169, PCDHGB4, SIGLEC6, TSHR, ZCCHC4, ZNF273, NPY2R, HNRNPA3, XPNPEP2, MTMR4, VAMP4, RAB27B, DEFB106A, ARHGEF9,
DNAH5, MYLK, JKAMP, DOCK1, TMEM117, RPRD1B, ANKLE2, BAG5, PPIL6, TMCC3, LYVE1, SERINC5, SUSD5, H2BC21, HDIP1, MMS22L, CFAP161, GLB1L2, NUP58, AMOTL1, HNRNPR, SPTLC2, SLC37A4, ZNF37A, C15orf61,
HECTD4, SGMS1, PCDHGA1, MTDH, MMD, ZNF254, ZNF350, ZNHIT6, VPS37A, BSPRY, LHFPL3, MINDY2, MCTP2, CYP27C1, SEH1L, PIWIL1, GLYATL3, SYN2, CALN1, PTER, DISC1, NEK1, HFE, POTEM, SCN3A,
PHC1, FLRT2, AASDHPPT, ARFGEF2, OPRM1, CPNE8, DCUN1D4, CACNA1C, PHF20, ISCU, SMARCC1, RAB11A, BPTF, SLC36A2, PCDHGA12, GAS7, TRAF3IP3, AFF2, ZNF691, ECM2, RSU1, SMNDC1, UST, YIPF5, CDV3,
DPY19L3, PLAC4, ZC3H12B, CLDN12, ASB5, TSC1, PALM2AKAP2, HNRNPA0, SMC2, MYO3B, DDX6, PHIP, SNX29, KLHL20, ZNF695, CFAP45, WWC2, ANKIB1, GCM1, BBOF1, SLC26A2, TSPYL5, CLOCK, GJA3, CLCNKA,
SLC22A13, RPP38-DT, CACNA1I, KANSL3, C9orf152, SDCBP, HECA, NSL1, NCALD, DLGAP1, EIF1AD, RLIG1, CAMTA1, SPRYD4, S100G, RABGEF1, KDELR3, KRTAP13-1, METTL16, POR, ZIC3, KCNMA1, GGCX, MTMR10, CHD3,
KALRN, AK2, SPTBN1, NUMBL, ZDHHC6, ST8SIA4, NIPBL, LCORL, CSRNP2, ENSA, GOLGA1, OR2C3, UNC45B, GRID1, SOX10, SOS1, CMKLR2, SYNPO2, C1orf226, E2F5, PLK4, NFAT5, CLNS1A, PTPRD, STK32B,
PPM1E, RSAD2, MIGA1, POLD3, MOB1B, TENT4B, AK4, PLAG1, FAM218A, CA13, CBS, FBXL20, KHNYN, GPR180, C1orf105, ERCC6L2, BMPR1B, RHEBL1, AHCYL2, ANKEF1, MESD, SMAD4, MAGI2, MAP1B, ZNF605,
GET1, LEPROT, CENPL, SLC35F1, PROSER2, ACVR2B, PCDHGC4, MTR, PIAS3, THEMIS, APBA1, MTHFD2, LIN28B, COL14A1, ZNF287, ENPP5, NDFIP2, FOXP2, MRPS16, ZNF135, TRIM32, SEMA3C, CRIPT, F2R, ITGA6,
TMSB15B, MBNL3, CEBPA, CD46, TNFAIP2, MITF, GPR158, HCN1, PCDHGA7, EIF5AL1, TXNDC16, RUFY2, BCAM, LRRTM3, MDM2, WWP2, PCDHGA4, BTN3A3, PPP1CC, EIF4E3, SH3BP4, ABCC6, DCAF17, PCDH17, ARHGEF26,
MID2, ARL4A, PCDHGA5, PTGES3, SPATA2, RBMS1, HS6ST3, RET, SCN5A, GCSAM, CTSS, KPNA4, ZNF43, BAZ1A, DCP2, TBC1D5, ACADM, FNDC3A, CD2AP, AAK1, CAPN6, PUS10, GCC2, PDCD6IP, HACD4,
ACIN1, OGT, SPRY3, IL33, PHKG2, PCDH15, POSTN, C5orf63, TRPA1, MAP4K4, SIM2, C6orf141, ARHGAP39, ARHGAP31, DEFB118, NES, SIRT5, NOLC1, ZFP62, RBM8A, FBLN7, DNAL1, STXBP1, RFTN2, TMEM47,
ARHGEF38, PLA2R1, MMGT1, ZNF365, RAD23B, BET1, MTUS1, SLC16A7, ZNF100, PTGER3, PDZD11, PCMTD1, PSME3IP1, NOS3, TAOK1, RHOU, GID8, RREB1, SLC18B1, HYCC1, PRLR, CPEB3, ADAMTS5, DMRTC2, PRKACB,
SEPTIN8, CILK1, COG6, UCHL5, TRAK2, SASS6, CCNJ, SPTLC1, CCNE2, PLG, CEP76, GINS4, RNF6, FUT9, KCNJ10, EIF2S1, MAP6D1, MROH9, TPR, TSHZ2, PCCA, TTLL1, ZNF609, XG, HPGD,
TOR1B, SLCO1A2, CHML, MYH10, CISD3, TSPYL1, PIGA, TFE3, FAF2, PCDHGA8, MRS2, PICALM, TPH2, HEATR5A, STX12, ATXN7, PLEKHF2, OTUD6B, PRKAA2, PCDHGA2, SLC24A2, METTL8, NPTN, CPPED1, HBS1L,
MTAP, DUSP19, QRSL1, PLEK, CHL1, RNF180, LIMS1, SLC1A2, GNAI2, WARS1, ALDH1A2, C2CD4A, RBM41, HIVEP2, ACAT1, SON, SPHKAP, CNOT6L, ZNF519, PHC3, NCOA7, CISD2, GAGE1, SSPN, ADAM9,
CDC42EP3, ATP2B1, STRN, VAV3, SNRPE, TADA1, CAB39L, INPP5A, LZIC, FBXL17, RABEP1, TTC7A, FRYL, OLFML1, UBE2D2, RPL27A, VMA21, HNRNPC, TMEM170B, ZFP64, TRAF1, UBASH3A, SPECC1L, WASF3, KIF13B,
MASTL, UBFD1, CNGA2, SYNJ2, SUGCT, DCLK1, LATS1, OR51E2, ARMC8, NR2F6, SERF1A, CDK12, RAB10, UBN2, DIS3, THRB, GDI2, CAMKK2, CTSB, APCDD1, ZFY, IPO9, SFRP4, MACO1, TRIM5,
ZNF200, AFAP1L1, SCML4, ULK2, ABCC9, SPSB1, HOOK3, FAXC, MRPL19, SKIC3, MCCD1, STEAP1B, PLXNA4, NCLN, PCDHGA6, NEGR1, NUCKS1, MRI1, ZC4H2, TCEAL9, GUF1, RNF8, SOX7, CPNE3, FTO,
HEY1, SEPSECS, RNF187, KSR2, DAZ1, FUNDC2, LRRC32, PAQR8, RBPMS, NEDD4L, GPALPP1, GC, EPB41, LRRTM2, ZDHHC21, ZNF555, MECP2, ACSL3, MED13, FAM91A1, GCC1, TTC33, PSMF1, ARHGAP5, GPATCH2L,
SCARB2, ITGA7, SHC3, LORICRIN, CYTH1, GABRA4, C20orf203, EIF4A1, ZNF776, USP48, PCDHGB6, CSNK1A1, GLOD5, RASSF8, ITPR2, ARRDC2, UBE3B, CIC, ZSCAN22, CHTOP, OSBPL8, TRIM9, DMXL1, SEC24B, STAM2,
CCDC50, RC3H1, ZNF704, GLDN, KCNK10, IKZF4, ARL5B, PAFAH1B2, CNTLN, KLHL31, CLCN5, CCDC92, LARP1, FOXE1, S100PBP, TRIM13, PLA2G12A, PCDH10, CELF2, ZNF641, HMGA2, NAP1L1, CUL5, SEPTIN3, NELL1,
PID1, DSTYK, CA10, SHROOM3, BRWD1, FRMPD4, TRAPPC3, BTF3, UBA5, METTL21A, TMEM107, CBR4, RNF144B, GCM2, TMEM245, ZNF267, RALGAPB, NTRK2, TUSC1, TFRC, UBE2U, UHMK1, PPP1R3C, LINC02872, TMEM106B,
MRE11, CRLS1, PDP1, EXD2, ERCC4, PRPF39, STYX, SIRT2, SQSTM1, KLHL15, ARG2, FUCA1, PPM1B, SF3B1, PLCB4, GPRC5B, TMEM236, PDGFD, EFCAB14, DMAC1, DCLRE1C, MED7, GLI3, NT5DC3, ZCCHC8,
SPP1, ZFAND5, LARP4, AQP1, VAMP1, CBL, LHFPL5, HDAC9, ATP6V0E1, LYST, XPR1, TMPRSS11D, ZFP91, ADAT2, CENPQ, RNF144A, ENTPD7, TET3, HDHD2, SCIN, ZBTB38, C1QTNF6, BBS2, ZNF33B, RPS6KA3,
SGTB, SEMA4G, PLEKHG1, DENND3, IFNLR1, MCM9, POLR2E, NCEH1, YPEL2, MCMDC2, EFS, ITCH, ZNF548, PLGLB1, SFMBT1, MSI1, TMEM100, CEP97, NFYB, CHD7, TMED5, RTKN2, ST13, ANKRD6, HNRNPU,
ADNP, DAZ3, KRT26, PDZD2, TMPRSS4, TLR2, TENT2, SOCS4, GNB1, CHMP1B, CNNM3, DRP2, TMEM255A, L2HGDH, EEF2K, ITPRIPL2, AKT3, TEX19, GOLGA8A, SNX18, FADS1, KCMF1, SLC6A4, QSER1, CC2D2A,
NCF2, MYO1C, ZMYM1, SLC26A4, NCAPD2, FGFR1OP2, FOXN3, GPSM3, LPIN1, MTMR7, SRRM4, FAM149B1, NFE2L1, UBASH3B, NFIA, RASSF2, ABI1, GPR153, PAH, ARL2BP, GPR155, SULT1E1, PPM1A, GAN, CLDN22,
IFIT2, MARK1, RNF138, SYT4, ZNF91, PREP, ANKRD34C, ITGB3, EPHA6, PHF8, UBE2G2, LUZP2, FBXO47, GNB4, LIN54, MACROH2A1, CUL2, TESMIN, AGMO, URB2, ZNF354A, TMEM213, DNA2, TMEM184B, CDK13,
KIF5C, LZTFL1, ZNF136, VSTM4, NAPEPLD, NAA50, TRIB2, ZFP14, MIPOL1, PTBP3, ELL2, SCN1A, H1-0, CCBE1, ZDHHC2, HS2ST1, BANK1, SPCS2, PPARGC1B, NFATC3, DAB2IP, EPDR1, PCDHGB2, ZNF506, TNFRSF9,
PALS1, CADM2, CUX2, CLDN2, ADARB2, PTPA, IL20RA, GNRHR, SLAMF1, FOXL2NB, PKNOX2, ARID4A, TFCP2L1, FHL1, ARHGAP42, VGLL3, OXSR1, CABP7, ATP7B, TOR1AIP2, INSL6, KLHL7, ZNF442, CLTC, SMAD5,
PCLO, BORA, XPO4, PATE4, TUSC3, F11, IYD, KBTBD6, PAPOLG, FPGT, HMGCLL1, SGO2, C7orf25, ABHD17B, C9orf72, UBQLN1, WDR89, SLC25A43, SMG1, SH2B3, LRRC1, ZC3HAV1, BLTP3A, PGM2L1, H2AJ,
MTG1, TRPM7, VASH1, ZFP30, SLC25A36, B3GLCT, PTPRJ, HNRNPH1, DCAF16, HIPK2, PCGF6, RGPD6, DUXA, TNFSF15, GABRG2, DMGDH, ZNF441, CXCL13, ZNF10, SEMA4D, SLC35B4, RPS6KB1, PIP4P2, NKAPD1, ZBTB41,
ZSCAN23, SH3BGRL, BLOC1S6, MAP3K9, SYNC, SCARA5, RPH3A, MARCHF7, ANK3, TSNAX, ATG12, NPEPPS, PRRX1, TMPRSS15, SLC46A2, PCDHGB7, KIAA0753, PODXL, A1CF, KNSTRN, PLSCR4, PLGLB2, PHKB, DCX, APBB1IP,
PCDHGA9, FKBP5, MTRNR2L9, SMIM12, DTNA, LTBP1, RTCB, BBS7, CEP350, PPM1F, GYPA, EIF2B3, TUSC2, ALDH1L2, SNRK, RGPD4, WDR33, PCDHGC3, SPATA13, TM9SF3, KDM8, RUNX2, STX3, PLEKHG7, PELI2,
DNASE2B, ZIC1, TYW5, ANKH, ZHX2, PKIA, LGI2, POLR2M, RHOT1, FERMT2, KLF6, PLAA, TBC1D15, XK, ADPGK, AEBP2, RHOBTB3, CEP126, PYROXD1, THUMPD1, GMPR, ULBP1, ARRDC5, CCDC34, TAX1BP1,
ZNF492, KCNQ3, PCDHB4, SAMD12, UBTD2, CYBB, HLA-DPB1, CASP14, MS4A14, RBM3, FUT4, DENND1B, TIFA, CALU, FXR1, PKP2, POLR3G, MPP7, SLC39A8, PCDHGA3, SLC5A3, AP1S1, UTY, CFAP97, NCBP1,
BTC, ZNF831, PITPNM3, ZNF250, RAB5B, ZNF614, HYLS1, ABL2, XDH, MSL2, BAZ1B, ZNF322, DNAJC27, TRIM67, MASP1, HCFC2, MIMS1, RCOR1, NAALADL2, ZSCAN12, ZXDB, TLCD4, APLP2, ZMAT3, PCDHGC5,
ESM1, TENT5A, LONRF2, CLDND1, KMT5B, MFSD8, GDA, WDR19, RAB3B, INPP5F, JPT1, AKAP13, MRPL35, APOL4, UBE2A, PCNA, NEFH, RBM14, CERKL, SLC5A12, EP400, POLR1F, MYPN, CYP4V2, AGPS,
CAVIN2, UBE2D3, GUCY1A1, TACC1, UBE2D1, NME4, MRO, BCL2L13, TMEM108, TSPYL4, KIF14, LYRM2, SACM1L, IL24, BMI1, TMTC3, ZNF709, SOAT1, LRAT, PLA2G4D, SRGAP3, CFAP300, TCN1, PIK3IP1, AGFG2,
ABITRAM, ALAD, STOML3, PAK6-AS1, GDAP2, CHST9, MBP, CTDSPL2, RIPPLY1, MAF, ASPH, DOCK3, TDP1, TMEM215, SERF1B, F13A1
